Gene list: Mitochondrial tRNA aminoacylation
Species: Homo sapiens
Database: Harmonizome dataset Reactome Pathways 2014
Link: http://www.reactome.org/PathwayBrowser/#/R-HSA-379726
Set type: pathway

Genes (21):
- AARS2 (alanyl-tRNA synthetase 2, mitochondrial)
- CARS2 (cysteinyl-tRNA synthetase 2, mitochondrial)
- DARS2 (aspartyl-tRNA synthetase 2, mitochondrial)
- EARS2 (glutamyl-tRNA synthetase 2, mitochondrial)
- FARS2 (phenylalanyl-tRNA synthetase 2, mitochondrial)
- GARS1 (glycyl-tRNA synthetase 1)
- HARS2 (histidyl-tRNA synthetase 2, mitochondrial)
- IARS2 (isoleucyl-tRNA synthetase 2, mitochondrial)
- KARS1 (lysyl-tRNA synthetase 1)
- LARS2 (leucyl-tRNA synthetase 2, mitochondrial)
- MARS2 (methionyl-tRNA synthetase 2, mitochondrial)
- NARS2 (asparaginyl-tRNA synthetase 2, mitochondrial)
- PARS2 (prolyl-tRNA synthetase 2, mitochondrial)
- PPA2 (inorganic pyrophosphatase 2)
- QARS
- RARS2 (arginyl-tRNA synthetase 2, mitochondrial)
- SARS2 (seryl-tRNA synthetase 2, mitochondrial)
- TARS2 (threonyl-tRNA synthetase 2, mitochondrial)
- VARS2 (valyl-tRNA synthetase 2, mitochondrial)
- WARS2 (tryptophanyl tRNA synthetase 2, mitochondrial)
- YARS2 (tyrosyl-tRNA synthetase 2)
